Gene-disease associations from all sources, text mining included, DisGeNET
Organism: Homo sapiens

1-3 toe syndactyly: GLI3
1-5 finger complete cutaneous syndactyly: LMBR1
1-5 finger syndactyly: LRP4, SHH, LMBR1
1-5 toe syndactyly: GLI3
1-minute APGAR score of 0: PRPS1
1-minute APGAR score of 1: USP9X
11-Beta-Hydroxysteroid Dehydrogenase Type 1 Deficiency: HSD11B1
12p12.1 microdeletion syndrome: SOX5
12q14 microdeletion syndrome: HMGA2, LEMD3
14q11.2 microduplication syndrome: FOXG1
14q12 microdeletion syndrome: FOXG1
15q overgrowth syndrome: FCGR1A, FCGR1B, FCGR1CP
15q24 Microdeletion: SIN3A, CSK, PML, SUMO3, NEIL1
16q24.3 microdeletion syndrome: ANKRD11
17,20-Lyase Deficiency, Isolated: CYP17A1
17,20-desmolase deficiency: POMC
17-Alpha-Hydroxylase/17,20 Lyase Deficiency: CYP17A1, CYP4F3, POMC, SRY
17-Hydroxysteroid Dehydrogenase Deficiency: HSD17B3, DECR1, HSD17B7, DHRS11, HSD17B13
17p11.2 Monosomy: RAI1
17q12 microdeletion syndrome: HNF1B
1p21.3 microdeletion syndrome: DPYD
1p31p32 microdeletion syndrome: NFIA
1q41q42 microdeletion syndrome: FBXO28, WDR26, DISP1, TLR5
1q44 microdeletion syndrome: HNRNPU
2,4-Dienoyl-CoA Reductase Deficiency: NADK2, DECR1
2-4 finger syndactyly: SALL1
2-4 toe cutaneous syndactyly: GJA1
2-4 toe syndactyly: PIK3CA, CKAP2L
2-5 finger syndactyly: RTTN
2-AMINOADIPIC 2-OXOADIPIC ACIDURIA: DHTKD1
2-Methylbutyryl-CoA Dehydrogenase Deficiency: ACADSB
2-methylbutyrylglycinuria: ACADSB
2-succinyl-5-enolpyruvyl-6-hydroxy-3-cyclohexene-1-carboxylic-acid synthase activity: EBP
20p12.3 microdeletion syndrome: BMP2
2nd-5th toe middle phalangeal hypoplasia: HOXD13, ROR2
2p21 microdeletion syndrome: PPM1B, SLC3A1, PREPL, CAMKMT
2p21 microdeletion syndrome without cystinuria: PREPL, CAMKMT
2q23.1 microdeletion syndrome: MBD5
2q32q33 microdeletion syndrome: MYO1B, SATB2
2q33.1 microdeletion syndrome: SATB2
